# asthma, nasal polyps, and aspirin intolerance

Organism: Danio rerio
Source: Alliance of Genome Resources disease annotations
Evidence codes: IEA electronic annotation

A respiratory system disease characterized by asthma, aspirin-induced bronchoconstriction, and nasal polyps.

Associated genes (5):
- ptger2a (prostaglandin E receptor 2a (subtype EP2)): implicated via orthology, IEA based on PTGER2 (Hsa)
- ptger2b (prostaglandin E receptor 2b (subtype EP2)): implicated via orthology, IEA based on PTGER2 (Hsa)
- nos2a (nitric oxide synthase 2a, inducible): marker via orthology, IEA based on NOS2 (Hsa)
- tbx21 (T-box transcription factor 21): implicated via orthology, IEA based on TBX21 (Hsa)
- nos2b (nitric oxide synthase 2b, inducible): marker via orthology, IEA based on NOS2 (Hsa)

Identifier: DOID:0111579
Synonyms: ASA Triad
Parent terms: is a aspirin-induced respiratory disease; is a Nasal Polyps
